iModulon: EccE1 KO iModulon
Species: Mycobacterium tuberculosis H37Rv
Database: iModulonDB, dataset modulome
Function: Single Gene iModulon that captures EccE1 knockout
Category: KO
Overlap with the known regulon: precision 0%, recall 0%
Method: independent component analysis of an RNA expression compendium
Expression variance explained: 0.07%

Member genes:
- eccE1 (Rv3882c): ESX-1 secretion system protein EccE1 [Function unknown]
- mycP1 (Rv3883c): membrane-anchored mycosin [Post-translational modification, protein turnover,and chaperones]
